Relations of Homo sapiens SENP2 in curated interaction databases, through Pathway Commons

SENP2 interacts with ACSF2 (IntAct/BioGRID) [PMID 32296183]; ACTB (BioGRID) [PMID 29969578]; ADAM28 (BioGRID) [PMID 29969578]; AGTRAP (IntAct/BioGRID) [PMID 25416956, 32296183]; APOC2 (BioGRID) [PMID 32296183]; APOC4 (IntAct/BioGRID) [PMID 32296183]; APOE (BioGRID) [PMID 29969578]; APP (BioGRID) [PMID 21244100, 21832049]; AR (BioGRID) [PMID 22829593]; ARL6IP1 (IntAct/BioGRID) [PMID 25416956]; ARMC12 (IntAct/BioGRID) [PMID 32296183]; ARPC4 (BioGRID) [PMID 29969578]; ATP2A1 (BioGRID) [PMID 34079125]; AXIN1 (HPRD) [PMID 11997515]; B3GAT1 (BioGRID) [PMID 34079125]; BCAP31 (BioGRID) [PMID 34079125]; BCOR (BioGRID) [PMID 26687479]; CANX (IntAct/BioGRID) [PMID 29568061]; CCNT1 (IntAct) [PMID 24981860]; CCT2 (BioGRID) [PMID 29969578]; CCT4 (BioGRID) [PMID 29969578]; CCT6A (IntAct/BioGRID) [PMID 29969578, 30021884]; CCT8 (BioGRID) [PMID 29969578]; CDC42 (BioGRID) [PMID 31871319]; CDCA5 (IntAct/BioGRID) [PMID 21988832].
SENP2 interacts with CDK5RAP2 (IntAct/BioGRID/HPRD) [PMID 16169070]; CIAO1 (IntAct/BioGRID) [PMID 24981860]; CKAP4 (BioGRID) [PMID 34079125]; CTDNEP1 (IntAct/BioGRID) [PMID 27880917]; CXADR (BioGRID) [PMID 34079125]; DAXX (BioGRID) [PMID 17081986]; DCD (BioGRID) [PMID 29969578]; DERL1 (BioGRID) [PMID 34079125]; DNAJC1 (BioGRID) [PMID 33957083]; DNAJC14 (BioGRID) [PMID 33957083]; DNAJC25 (BioGRID) [PMID 33957083]; DVL2 (BioGRID) [PMID 36398662]; EEF1A1 (BioGRID) [PMID 29969578]; ELAVL1 (BioGRID) [PMID 19322201]; ELOVL5 (BioGRID) [PMID 34079125]; EMD (BioGRID) [PMID 34079125]; ENO1 (BioGRID) [PMID 29969578]; ERCC6 (BioGRID) [PMID 31722399]; ERGIC2 (BioGRID) [PMID 34079125]; EZH2 (BioGRID) [PMID 27634302]; FIS1 (BioGRID) [PMID 32877691]; FUNDC1 (IntAct/BioGRID) [PMID 25416956]; FZR1 (BioGRID) [PMID 25483061]; GJA1 (BioGRID) [PMID 34079125]; GJD3 (BioGRID) [PMID 34079125].
SENP2 interacts with H2AC1 (BioGRID) [PMID 29969578]; H2BC3 (BioGRID) [PMID 29969578]; H4C1 (BioGRID) [PMID 29969578]; H4C11 (BioGRID) [PMID 29969578]; H4C12 (BioGRID) [PMID 29969578]; H4C13 (BioGRID) [PMID 29969578]; H4C14 (BioGRID) [PMID 29969578]; H4C15 (BioGRID) [PMID 29969578]; H4C16 (BioGRID) [PMID 29969578]; H4C2 (BioGRID) [PMID 29969578]; H4C3 (BioGRID) [PMID 29969578]; H4C4 (BioGRID) [PMID 29969578]; H4C5 (BioGRID) [PMID 29969578]; H4C6 (BioGRID) [PMID 29969578]; H4C8 (BioGRID) [PMID 29969578]; H4C9 (BioGRID) [PMID 29969578]; HBB (BioGRID) [PMID 29969578]; HCCS (IntAct/BioGRID) [PMID 32296183]; HIPK2 (BioGRID) [PMID 15958389]; HNRNPK (IntAct/BioGRID) [PMID 23092970, 29969578, 34452628]; HRNR (BioGRID) [PMID 29969578]; HSD17B11 (BioGRID) [PMID 34079125]; HSD3B7 (BioGRID) [PMID 34079125]; HSPA1A (BioGRID) [PMID 29969578]; HSPA1B (BioGRID) [PMID 29969578].
SENP2 interacts with HSPA7 (BioGRID) [PMID 29969578]; HSPA8 (BioGRID) [PMID 29969578]; IKBKG (IntAct/BioGRID) [PMID 20098747, 21777808]; ITIH1 (BioGRID) [PMID 29969578]; KASH5 (IntAct/BioGRID) [PMID 25416956, 32296183]; KPNA1 (BioGRID) [PMID 27939291]; KPNA2 (BioGRID) [PMID 29969578]; KPNA3 (BioGRID) [PMID 29969578]; KPNA4 (BioGRID) [PMID 29969578]; KPNB1 (BioGRID) [PMID 27939291]; LMAN1 (BioGRID) [PMID 34079125]; LMNA (BioGRID) [PMID 24623722]; LMNB1 (BioGRID) [PMID 29969578, 34079125]; LNPK (BioGRID) [PMID 34079125]; LRRC59 (BioGRID) [PMID 34079125]; MAPRE3 (BioGRID) [PMID 34079125]; MDC1 (BioGRID) [PMID 30796017]; MORC1 (BioGRID) [PMID 29969578]; MYC (BioGRID) [PMID 25895136]; MYL12A (BioGRID) [PMID 29969578]; MYL6 (BioGRID) [PMID 29969578]; NABP2 (BioGRID) [PMID 32576812]; NACC1 (BioGRID) [PMID 25891951]; NEDD4L (BioGRID) [PMID 19953087]; NUP107 (IntAct/BioGRID) [PMID 24927568, 26496610].
SENP2 interacts with NUP133 (BioGRID) [PMID 24927568]; NUP153 (IntAct/BioGRID/HPRD) [PMID 11896061, 12192048, 26496610]; NUP155 (BioGRID) [PMID 34079125]; NUP35 (BioGRID) [PMID 32344865]; NUP43 (BioGRID) [PMID 24927568, 26912792, 32344865]; OGT (BioGRID) [PMID 32994395]; OTULINL (BioGRID) [PMID 31056421]; PANX1 (BioGRID) [PMID 34079125]; PGK2 (IntAct/BioGRID) [PMID 28514442, 33961781]; PML (HPRD) [PMID 12419228]; PNMA2 (BioGRID) [PMID 33961781]; PRNP (BioGRID) [PMID 36543142]; PTPN1 (BioGRID) [PMID 32877691]; PXMP2 (BioGRID) [PMID 34079125]; RAB11A (BioGRID) [PMID 34079125]; RAB35 (BioGRID) [PMID 34079125]; RAB4A (BioGRID) [PMID 34079125]; RAB9A (BioGRID) [PMID 34079125]; RAC2 (BioGRID) [PMID 31871319]; RANGAP1 (IntAct/DIP/BioGRID) [PMID 12192048, 17099700, 25412743]; RBM15B (BioGRID) [PMID 24981860]; RBMY1A1 (BioGRID) [PMID 29969578]; REEP5 (BioGRID) [PMID 34079125]; RETREG3 (IntAct/BioGRID) [PMID 32296183]; RHOA (BioGRID) [PMID 31871319].
SENP2 interacts with RHOC (BioGRID) [PMID 31871319]; RHOD (BioGRID) [PMID 31871319]; RHOG (BioGRID) [PMID 31871319]; RHOH (BioGRID) [PMID 31871319]; RNF43 (BioGRID) [PMID 34702444]; RPN1 (BioGRID) [PMID 29969578, 34079125]; RPN2 (BioGRID) [PMID 34079125]; RPRM (IntAct/BioGRID) [PMID 32296183]; RPS25 (BioGRID) [PMID 29969578]; RPS27A (BioGRID) [PMID 29969578]; RPS5 (BioGRID) [PMID 29969578]; RUVBL2 (BioGRID) [PMID 29969578]; S100B (BioGRID) [PMID 33961781]; SDR16C5 (IntAct/BioGRID) [PMID 32296183]; SEC61B (BioGRID) [PMID 32788342, 34079125]; SEC62 (BioGRID) [PMID 34079125]; SERPINA3 (BioGRID) [PMID 29969578]; SH3D21 (BioGRID) [PMID 29969578]; SLC25A22 (BioGRID) [PMID 29969578]; SLC25A46 (BioGRID) [PMID 32877691]; SMAD2 (IntAct) [PMID 20195357]; SMN1 (BioGRID) [PMID 34628513]; SMN2 (BioGRID) [PMID 34628513]; SNAI2 (BioGRID) [PMID 30612578]; SSR1 (BioGRID) [PMID 34079125].
SENP2 interacts with ST7 (BioGRID) [PMID 29395067]; STIM1 (BioGRID) [PMID 34079125]; STK38 (BioGRID) [PMID 29969578]; STK38L (BioGRID) [PMID 29969578]; STX4 (BioGRID) [PMID 34079125]; STX7 (BioGRID) [PMID 34079125]; SUMO1 (BIND/IntAct/DIP/BioGRID/HPRD) [PMID 11997515, 12192048, 14673145, 15296745, 17099700]; SUMO2 (IntAct/DIP/BioGRID) [PMID 17099700, 19394292, 25416956]; SUMO3 (IntAct/DIP/BioGRID/HPRD) [PMID 11997515, 12192048, 17099700, 25416956, 25944111, 33961781]; SYNE3 (BioGRID) [PMID 34079125]; SYNE4 (IntAct/BioGRID) [PMID 25416956]; SYT15 (BioGRID) [PMID 29969578]; SYT15B (BioGRID) [PMID 29969578]; SYT7 (BioGRID) [PMID 29969578]; TMEM17 (IntAct/BioGRID) [PMID 26638075]; TMEM216 (IntAct/BioGRID) [PMID 26638075]; TMEM239 (IntAct/BioGRID) [PMID 25416956, 32296183]; TMPO (BioGRID) [PMID 34079125]; TMT1A (BioGRID) [PMID 34079125]; TNFRSF10D (IntAct/BioGRID) [PMID 32296183]; TOP3B (BioGRID) [PMID 35748872]; TPD52 (BioGRID) [PMID 21988832]; TRIM63 (BioGRID) [PMID 22626734]; TTC27 (BioGRID) [PMID 29969578]; TUBA1B (BioGRID) [PMID 29969578].
SENP2 interacts with TUBB (BioGRID) [PMID 29969578]; UBA52 (BioGRID) [PMID 29969578]; UBB (BioGRID) [PMID 29969578]; UBC (BioGRID) [PMID 29969578]; UBE2I (IntAct/BioGRID) [PMID 26496610]; USP25 (BioGRID) [PMID 28619731]; USP28 (IntAct/BioGRID) [PMID 28514442, 33961781]; WDR5 (BioGRID) [PMID 37689310]; ZRANB1 (BioGRID) [PMID 35944360].